Organism: Rattus norvegicus
Source: Gene Ontology annotations
Aspect: cellular component
Evidence codes: IBA biological aspect of ancestor; IEA electronic annotation; ISO sequence orthology

Genes annotated directly (6):
- Cetn2 (centrin 2): part of, ISO
- Cetn3 (centrin 3): part of, ISO
- Eny2: part of, IEA; ISO
- Mcm3ap (minichromosome maintenance complex component 3 associated protein): part of, IBA; IEA; ISO
- Pcid2 (PCI domain containing 2): part of, IBA; ISO
- Sem1 (SEM1 26S proteasome subunit): part of, IEA; ISO

GO term: transcription export complex 2
A protein complex that couples SAGA-dependent gene expression to mRNA export at the inner side of the nuclear pore complex (NPC). The TREX-2 complex is tethered to the inner side of the NPC via the nucleoporins Nup1 and Nup60; in S. cerevisiae it contains Sac3p, Thp1p, Sem1, Sus1p and Cdc31p.
Identifier: GO:0070390
Synonyms: Sac3-Thp1-Sus1-Sem1-Cdc31 complex; TREX-2 complex
Parent terms: is a nuclear protein-containing complex
